GO term: oligodendrocyte cell fate specification
Species: Rattus norvegicus
Database: Gene Ontology annotations
Description: The process in which a cell becomes capable of differentiating autonomously into an oligodendrocyte in an environment that is neutral with respect to the developmental pathway. Upon specification, the cell fate can be reversed.
Identifier: GO:0021778
Parent terms: is a glial cell fate specification; part of oligodendrocyte cell fate commitment
Child terms with annotated genes: spinal cord oligodendrocyte cell fate specification (3)
Aspect: biological process
Evidence codes: IEA electronic annotation; ISO sequence orthology

Genes annotated directly (3):
- Sox6 (SRY-box transcription factor 6): acts upstream of or within, ISO
- Olig2 (oligodendrocyte transcription factor 2): involved in, IEA
- Pax6 (paired box 6): acts upstream of or within, ISO

Further genes annotated to more specific terms (2):
Ascl1, Nkx2-2
